Set: natural killer cell lectin-like receptor binding
Species: Homo sapiens
Database: Harmonizome dataset GO Molecular Function Annotations
Description: Interacting selectively and non-covalently with a lectin-like natural killer cell receptor. (Gene Ontology, GO_0046703)
Link: http://amigo.geneontology.org/amigo/term/GO:0046703
Set type: molecular function
Association: gene-molecular function associations from curated gene annotations
Measurement: association by literature curation

Genes (9):
RAET1E, RAET1G, HLA-E, ULBP3, ULBP1, MICA, MICB, ULBP2, RAET1L
